microRNA set: pyrimidine nucleobase biosynthetic process (GO:0019856)
Species: Mus musculus
Database: miEAA, GO Annotations indirect mature

microRNAs (6):
- mmu-miR-5135
- mmu-miR-376c-3p
- mmu-miR-3089-5p
- mmu-miR-758-3p
- mmu-miR-804
- mmu-miR-1195
